GO term: G-protein beta-subunit binding
Species: Macaca mulatta
Database: Gene Ontology annotations
Description: Binding to a G-protein beta subunit.
Identifier: GO:0031681
Synonyms: G-beta protein subunit binding
Parent terms: is a protein binding
Aspect: molecular function
Evidence codes: IBA biological aspect of ancestor; IEA electronic annotation; ISS sequence or structural similarity

Genes annotated directly (6):
- F2R (coagulation factor II thrombin receptor): enables, IEA; ISS
- F2RL1 (F2R like trypsin receptor 1): enables, IEA; ISS
- GNG13 (G protein subunit gamma 13): enables, IBA; IEA
- OPRM1 (opioid receptor mu 1): enables, IBA
- RASD1 (ras related dexamethasone induced 1): enables, IBA
- RASD2 (RASD family member 2): enables, IBA; IEA

Genes annotated directly: enables, IEA (16):
- CCT5 (chaperonin containing TCP1 subunit 5)
- DACT3 (dishevelled binding antagonist of beta catenin 3)
- DNAJC25 (DnaJ heat shock protein family (Hsp40) member C25)
- GNG10 (G protein subunit gamma 10)
- GNG11 (G protein subunit gamma 11)
- GNG12 (G protein subunit gamma 12)
- GNG2 (G protein subunit gamma 2)
- GNG3 (G protein subunit gamma 3)
- GNG4 (G protein subunit gamma 4)
- GNG5 (G protein subunit gamma 5)
- GNG7 (G protein subunit gamma 7)
- GNGT1 (G protein subunit gamma transducin 1)
- GNGT2 (G protein subunit gamma transducin 2)
- PLCB3 (phospholipase C beta 3)
- RGS11 (regulator of G protein signaling 11)
- RGS7 (regulator of G protein signaling 7)
